Organism: Homo sapiens
Source: Human Phenotype Ontology gene annotations

Genes with this phenotype in their diseases (13):
- LSM11 (LSM11, U7 small nuclear RNA associated): Aicardi-Goutières syndrome (ORPHA:51, very rare)
- RNASEH2A (ribonuclease H2 subunit A): Aicardi-Goutières syndrome (ORPHA:51, very rare)
- RNU7-1 (RNA, U7 small nuclear 1): Aicardi-Goutières syndrome (ORPHA:51, very rare)
- TREX1 (three prime repair exonuclease 1): Aicardi-Goutières syndrome (ORPHA:51, very rare)
- RNASEH2B (ribonuclease H2 subunit B): Aicardi-Goutières syndrome (ORPHA:51, very rare)
- SAMHD1 (SAM and HD domain containing deoxynucleoside triphosphate triphosphohydrolase 1): Aicardi-Goutières syndrome (ORPHA:51, very rare)
- RNASEH2C (ribonuclease H2 subunit C): Aicardi-Goutières syndrome (ORPHA:51, very rare)
- PDE11A (phosphodiesterase 11A): Carney complex (ORPHA:1359, occasional)
- PRKAR1A (protein kinase cAMP-dependent type I regulatory subunit alpha): Carney complex (ORPHA:1359, occasional)
- ACP5 (acid phosphatase 5, tartrate resistant): Spondyloenchondrodysplasia (ORPHA:1855, occasional)
- IFIH1 (interferon induced with helicase C domain 1): Aicardi-Goutières syndrome (ORPHA:51, very rare)
- ADAR (adenosine deaminase RNA specific): Aicardi-Goutières syndrome (ORPHA:51, very rare)
- ACVR1 (activin A receptor type 1): Fibrodysplasia ossificans progressiva (ORPHA:337, occasional)

Further genes annotated to more specific terms (10):
POLR1B, COL2A1, IDH1, IDH2, POLR1C, TCOF1, PTPN11, POLR1D, PTH1R, MAD1L1

Phenotype: Enchondroma
A solitary, benign, intramedullary cartilage tumor that is often found in the short tubular bones of the hands and feet, distal femur, and proximal humerus.
Identifier: HP:0030038
Parent terms: is a Neoplasm of the skeletal system
Child terms with annotated genes: Multiple enchondromatosis (10)
